GO term: fluoride export across plasma membrane
Species: Candida parapsilosis CDC317
Database: Gene Ontology annotations
Description: The directed movement of fluoride ions from inside of a cell, across the plasma membrane and into the extracellular region.
Identifier: GO:0140116
Parent terms: is a export across plasma membrane; is a fluoride transmembrane transport
Aspect: biological process
Evidence codes: IEA electronic annotation

Genes annotated directly (1):
- CPAR2_406420 (fluoride transporter): acts upstream of or within, IEA
